Disease: idiopathic scoliosis
Species: Mus musculus
Database: Rat Genome Database disease ontology annotations
Description: A scoliosis with no known cause.
Identifier: DOID:0060250
Parent terms: is a scoliosis
Evidence codes: IAGP association of genotype and phenotype; ISO sequence orthology

Genes annotated directly (9):
- Greb1l (growth regulation by estrogen in breast cancer-like): ISO from ClinVar PMID:25741868
- Poc5 (POC5 centriolar protein): ISO from ClinVar
- Mapk7 (mitogen-activated protein kinase 7): ISO from ClinVar PMID:28714182
- Fndc1 (fibronectin type III domain containing 1): ISO from ClinVar
- Celsr2 (cadherin, EGF LAG seven-pass G-type receptor 2): ISO from ClinVar PMID:25741868
- Chd7 (chromodomain helicase DNA binding protein 7): ISO from ClinVar PMID:25741868
- Ar (androgen receptor): ISO from ClinVar
- Kif7 (kinesin family member 7): ISO from ClinVar PMID:21552264
- Slc6a9 (solute carrier family 6 (neurotransmitter transporter, glycine), member 9): ISO from ClinVar PMID:28492532 | susceptibility, ISO from OMIM

Genes annotated directly: IAGP from MouseDO (5):
- Adgrg6 (adhesion G protein-coupled receptor G6)
- Mbtps1 (membrane-bound transcription factor peptidase, site 1)
- Prmt5 (protein arginine N-methyltransferase 5)
- Ptpn11 (protein tyrosine phosphatase, non-receptor type 11)
- Runx3 (runt related transcription factor 3)
